# virus receptor activity

Organism: Rattus norvegicus
Source: Gene Ontology annotations
Aspect: molecular function
Evidence codes: IBA biological aspect of ancestor; IEA electronic annotation; IMP mutant phenotype; ISO sequence orthology; ISS sequence or structural similarity

Combining with a virus component and mediating entry of the virus into the cell.

Genes annotated directly (8):
- Havcr1l2 (hepatitis A virus cellular receptor 1 like 2): enables, IBA
- Ace2 (angiotensin converting enzyme 2): enables, ISS; ISO
- Pvr (PVR cell adhesion molecule): enables, IMP PMID:11255021
- Hyal2 (hyaluronidase 2): enables, ISS; ISO
- Timd2 (T-cell immunoglobulin and mucin domain containing 2): enables, IBA
- Havcr1l1 (hepatitis A virus cellular receptor 1 like 1): enables, IBA
- Havcr1 (hepatitis A virus cellular receptor 1): enables, IBA; ISO
- Cldn6 (claudin 6): enables, IBA; ISO

Genes annotated directly: enables, IEA; ISO (7):
- Clec4g (C-type lectin domain family 4, member G)
- Dag1 (dystroglycan 1)
- Lrp4 (LDL receptor related protein 4)
- Siva1 (SIVA1, apoptosis-inducing factor)
- Slamf1 (signaling lymphocytic activation molecule family member 1)
- Slc20a2 (solute carrier family 20 member 2)
- Xpr1 (xenotropic and polytropic retrovirus receptor 1)

Genes annotated directly: enables, ISO (19):
- Slc7a1 (solute carrier family 7 member 1)
- Cd300ld (Cd300 molecule-like family member D)
- Cd81 (Cd81 molecule)
- Cd55 (CD55 molecule (Cromer blood group))
- Lrp1 (LDL receptor related protein 1)
- Myh10 (myosin heavy chain 10)
- Cldn9 (claudin 9)
- Gpr15 (G protein-coupled receptor 15)
- Cd300lf (Cd300 molecule-like family member F)
- Ilf3 (interleukin enhancer binding factor 3)
- Axl (Axl receptor tyrosine kinase)
- Myh9 (myosin, heavy chain 9)
- Vldlr (very low density lipoprotein receptor)
- Clec4m (C-type lectin domain family 4 member M)
- Cd209d (CD209d molecule)
- Dpp4 (dipeptidylpeptidase 4)
- Plscr1 (phospholipid scramblase 1)
- Tyro3 (TYRO3 protein tyrosine kinase)
- Bsg (basigin)

Genes annotated directly: enables, IBA; IEA; ISO (4):
- Nectin1 (nectin cell adhesion molecule 1)
- Cd4 (Cd4 molecule)
- Cldn1 (claudin 1)
- Clec5a (C-type lectin domain containing 5A)

Shown not to apply (4):
- Ace2 : enables, ISO
- Hyal1 (hyaluronidase 1): enables, ISS; ISO
- Hyal2 : enables, ISO
- Hyal3 (hyaluronidase 3): enables, ISO

Identifier: GO:0001618
Synonyms: viral receptor activity
Parent terms: is a exogenous protein binding
